Cell type: Aerocyte, Capillary
Species: Homo sapiens
Database: CellMarker 2.0
Cell Ontology: CL:4028003
Papers: Capillary cell-type specialization in the alveolus. Nature 2020 (PMID 33057196)
Tissue: Capillary
Condition: normal

Marker genes (1):
- EDNRB (endothelin receptor type B): experiment (PMID 33057196)
